# optic atrophy 7

Organism: Rattus norvegicus
Source: Alliance of Genome Resources disease annotations
Evidence codes: IEA electronic annotation

An optic atrophy characterized by juvenile onset, severe bilateral deficiency in visual acuity, optic disc pallor, and central scotoma that has material basis in homozygous or compound heterozygous mutation in the TMEM126A gene on chromosome 11q14.1.

Associated genes (1):
- Tmem126a (transmembrane protein 126A): implicated via orthology, IEA based on TMEM126A (Hsa)

Identifier: DOID:0111437
Synonyms: AUTOSOMAL RECESSIVE OPTIC ATROPHY, OPA7 TYPE; OPA7; optic atrophy 7 with or without auditory neuropathy; TMEM126A-RELATED DISORDERS
Parent terms: is a autosomal recessive disease; is a Hereditary Optic Atrophies
